regulation of chromosome organization
Bos taurus, Gene Ontology annotations

Any process that modulates the frequency, rate or extent of a process involved in the formation, arrangement of constituent parts, or disassembly of a chromosome.

Identifier: GO:0033044
Synonyms: regulation of chromosome organisation
Parent terms: is a regulation of organelle organization
Regulates: regulates chromosome organization
Child terms with annotated genes: regulation of sister chromatid cohesion (11); regulation of telomere maintenance (41); regulation of sister chromatid segregation (54); regulation of chromosome condensation (9); regulation of kinetochore assembly (1); negative regulation of chromosome organization (46); positive regulation of chromosome organization (44)
Aspect: biological process
Evidence codes: IBA biological aspect of ancestor; IEA electronic annotation

Genes annotated directly (2):
- CENPV (centromere protein V): involved in, IBA
- UCHL5 (ubiquitin C-terminal hydrolase L5): involved in, IBA; IEA

Genes annotated directly: involved in, IEA (15):
ACTL6A ATRX NFRKB INO80 YY1 MCRS1 INO80C WAPL INO80B INO80E ACTR5 RUVBL1 TFPT ACTR8 RUVBL2

Further genes annotated to more specific terms (106):
- SKA1 (spindle and kinetochore associated complex subunit 1)
- SLF2 (SMC5-SMC6 complex localization factor 2)
- RMI2 (RecQ mediated genome instability 2)
- A0ACM8Q8X2
- KNTC1 (kinetochore associated 1)
- HNRNPA1 (heterogeneous nuclear ribonucleoprotein A1)
- CTC1 (CST telomere replication complex component 1)
- SLF1 (SMC5-SMC6 complex localization factor 1)
- SMG5 (SMG5 nonsense mediated mRNA decay factor)
- PTGES3 (prostaglandin E synthase 3)
- ZWINT (ZW10 interacting kinetochore protein)
- ATM (ATM serine/threonine kinase)
- LOC101904477 (ZW10 interactor-like)
- TPR (translocated promoter region, nuclear basket protein)
- TNKS2 (tankyrase 2)
- LOC780876 (MAD2 mitotic arrest deficient-like 1 (yeast)-like)
- EXOSC10 (exosome component 10)
- TERF2 (telomeric repeat binding factor 2)
- DCP2 (decapping mRNA 2)
- TTK (TTK protein kinase)
- NAT10 (N-acetyltransferase 10)
- NSMCE2 (NSE2 (MMS21) homolog, SMC5-SMC6 complex SUMO ligase)
- ZW10 (zw10 kinetochore protein)
- SMARCA5 (SWI/SNF related, matrix associated, actin dependent regulator of chromatin, subfamily a, member 5)
- BUB1B (BUB1 mitotic checkpoint serine/threonine kinase B)
- BIRC5 (baculoviral IAP repeat containing 5)
- PIF1 (PIF1 5'-to-3' DNA helicase)
- BUB1 (BUB1 mitotic checkpoint serine/threonine kinase)
- RAD21 (RAD21 cohesin complex component)
- RAD50 (RAD50 double strand break repair protein)
- SIRT6 (sirtuin 6)
- HDAC8 (histone deacetylase 8)
- MYC (MYC proto-oncogene, bHLH transcription factor)
- BUB3 (BUB3 mitotic checkpoint protein)
- FEN1 (flap structure-specific endonuclease 1)
- SENP6 (SUMO specific peptidase 6)
- EP300 (E1A binding protein p300)
- MAPK15 (mitogen-activated protein kinase 15)
- TEX14 (testis expressed 14, intercellular bridge forming factor)
- CTPS1 (CTP synthase 1)
- GNL3 (G protein nucleolar 3)
- YLPM1 (YLP motif containing 1)
- MAD1L1 (mitotic arrest deficient 1 like 1)
- SMC4 (structural maintenance of chromosomes 4)
- CTNNB1 (catenin beta 1)
- DYNC1LI1 (dynein cytoplasmic 1 light intermediate chain 1)
- ACD (ACD shelterin complex subunit and telomerase recruitment factor)
- ANAPC2 (anaphase promoting complex subunit 2)
- NBN (nibrin)
- LIG4 (DNA ligase 4)
- CUL3 (cullin 3)
- ERCC1 (ERCC excision repair 1, endonuclease non-catalytic subunit)
- NCAPG (non-SMC condensin I complex subunit G)
- ERCC4 (ERCC excision repair 4, endonuclease catalytic subunit)
- SLX1A (structure-specific endonuclease subunit SLX1A)
- AXIN2 (axin 2)
- TEN1 (TEN1 subunit of CST complex)
- NAA10 (N-alpha-acetyltransferase 10, NatA catalytic subunit)
- MACROH2A1 (macroH2A.1 histone)
- ANAPC7 (anaphase promoting complex subunit 7)
- XRCC5 (X-ray repair cross complementing 5)
- PRP4K (pre-mRNA processing factor kinase PRP4K)
- BAZ1B (bromodomain adjacent to zinc finger domain 1B)
- ZWILCH (zwilch kinetochore protein)
- CDC20 (cell division cycle 20)
- SKA3 (spindle and kinetochore associated complex subunit 3)
- SMC2 (structural maintenance of chromosomes 2)
- AURKB (aurora kinase B)
- POT1 (protection of telomeres 1)
- UBE2C (ubiquitin conjugating enzyme E2 C)
- ANAPC4 (anaphase promoting complex subunit 4)
- NEK6 (NIMA related kinase 6)
- CDC23 (cell division cycle 23)
- HASPIN (histone H3 associated protein kinase)
- DHX36 (DEAH-box helicase 36)
- PLK1 (polo like kinase 1)
- CENPE (centromere protein E)
- NDC80 (NDC80 kinetochore complex component)
- A0A3Q1M862
- NCAPH (non-SMC condensin I complex subunit H)
- TINF2 (TERF1 interacting nuclear factor 2)
- ANAPC11 (anaphase promoting complex subunit 11)
- KAT2B (lysine acetyltransferase 2B)
- CDC27 (cell division cycle 27)
- CDK1 (cyclin dependent kinase 1)
- ANAPC15 (anaphase promoting complex subunit 15)
- SHCBP1L (SHC binding and spindle associated 1 like)
- LCMT1 (leucine carboxyl methyltransferase 1)
- HECW2 (HECT, C2 and WW domain containing E3 ubiquitin protein ligase 2)
- RTEL1 (regulator of telomere elongation helicase 1)
- RB1 (RB transcriptional corepressor 1)
- TAL1 (TAL bHLH transcription factor 1, erythroid differentiation factor)
- RIOK2 (RIO kinase 2)
- KAT5 (lysine acetyltransferase 5)
- GEN1 (GEN1 Holliday junction 5' flap endonuclease)
- TERF2IP (TERF2 interacting protein)
- TRIP13 (thyroid hormone receptor interactor 13)
- FBXO5 (F-box protein 5)
- XRCC3 (X-ray repair cross complementing 3)
- TNKS (tankyrase)
- NCAPD2 (non-SMC condensin I complex subunit D2)
- PML (PML nuclear body scaffold)
- ANAPC5 (anaphase promoting complex subunit 5)
- MOS (MOS proto-oncogene, serine/threonine kinase)
- SPDL1 (spindle apparatus coiled-coil protein 1)
- SLX4 (SLX4 structure-specific endonuclease subunit)
